Organism: Sus scrofa
Source: Gene Ontology annotations
Aspect: biological process
Evidence codes: IBA biological aspect of ancestor; IEA electronic annotation

Genes annotated directly (1):
- MLC1 (modulator of VRAC current 1): involved in, IBA; IEA

Further genes annotated to more specific terms (6):
- PTGS2 (prostaglandin-endoperoxide synthase 2)
- SLC25A23 (solute carrier family 25 member 23)
- CLN3 (CLN3 lysosomal/endosomal transmembrane protein, battenin)
- EPO (erythropoietin)
- LETM1 (leucine zipper and EF-hand containing transmembrane protein 1)
- EFHD1 (EF-hand domain family member D1)

GO term: regulation of response to osmotic stress
Any process that modulates the rate or extent of the response to osmotic stress.
Identifier: GO:0047484
Parent terms: is a regulation of response to stress
Regulates: regulates response to osmotic stress
Child terms with annotated genes: regulation of cellular response to osmotic stress (6); regulation of response to salt stress (3)
